# PMC6465407-41467 2018 8053 MOESM19 ESM.xlsx-ST18-Supplementary Data 18 Summary Of Directional Effect Of Individual Sentinel Risk Variants For ER-negative Breast Cancer On Target Gene Expression ST18

Organism: Homo sapiens
Source: Enrichr library Rummagene transcription factors
Set type: gene sets mined from supplementary tables of open-access papers
Resource: https://rummagene.com/

Genes (18):
ADCY3, L3MBTL3, SMG9, RALB, DDA1, ZNF703, ESR1, CCNE1, DNAJC27, MCHR1, SYNE1, MDM4, CCDC170, CUL5, CENPO, NPAT, PIK3C2B, KCNN4

Study: PMC6465407
